# African trypanosomiasis

Organism: Rattus norvegicus
Source: miEAA, KEGG mature

microRNAs (4):
rno-let-7i-5p, rno-miR-203a-3p, rno-miR-21-5p, rno-miR-221-5p
